HP_ANKLE_SWELLING
Homo sapiens, MSigDB 2026.2.Hs, Human Phenotype Ontology

Ankle swelling

Exact source: HP:0001785

Members (10):
ANKRD55 CD247 FLT4 GJC2 IL2RA IL2RB MAFB PTPN2 PTPN22 STAT4
